microRNA set: GO0048705 skeletal system morphogenesis
Species: Mus musculus
Database: miEAA, miRWalk GO mature

microRNAs (44):
mmu-miR-136-5p mmu-miR-451a mmu-miR-455-3p mmu-miR-758-3p mmu-miR-23a-3p mmu-miR-196a-5p mmu-miR-211-5p mmu-miR-133a-3p mmu-miR-297a-5p mmu-miR-30e-5p mmu-miR-29b-3p mmu-miR-30c-5p mmu-mir-137 mmu-let-7c-5p mmu-miR-181a-5p mmu-miR-29a-3p mmu-let-7b-5p mmu-miR-135a-5p mmu-miR-204-5p mmu-miR-223-3p mmu-miR-15a-5p mmu-miR-709 mmu-miR-205-5p mmu-miR-541-5p mmu-miR-2861
mmu-miR-503-5p mmu-miR-122-5p mmu-miR-324-3p mmu-miR-362-5p mmu-miR-425-5p mmu-miR-218-5p mmu-miR-149-5p mmu-miR-206-3p mmu-miR-340-5p mmu-miR-301b-3p mmu-miR-7b-5p mmu-miR-219a-5p mmu-miR-9-5p mmu-miR-96-5p mmu-miR-338-3p mmu-miR-34c-5p mmu-miR-449a-5p mmu-miR-217-5p mmu-miR-26a-5p
